# TRC complex

Organism: Schizosaccharomyces pombe
Source: Gene Ontology annotations
Aspect: cellular component
Evidence codes: IBA biological aspect of ancestor; ISO sequence orthology

A protein complex found in yeast that contains GET4, MDY2 (GET5), SGT2, and at least two heat shock proteins, HSP104 and YBR137W. The TRC complex transfers tail-anchored (TA) proteins to GET3 for targeting to the endoplasmic reticulum membrane.

Genes annotated directly (3):
- get4 (protein Get4): part of, ISO
- sgt2 (SGT2 family TPR repeat-containing protein): part of, IBA
- SPOM_SPBP4H10.12 (protein with a role in ER insertion of tail-anchored membrane proteins): part of, IBA

Identifier: GO:0072380
Synonyms: TMD recognition complex
Parent terms: is a ER membrane insertion complex
